Organism: Candidozyma auris
Source: Gene Ontology annotations
Aspect: cellular component
Evidence codes: IEA electronic annotation

Genes annotated directly: part of, IEA (11):
B9J08_000774 B9J08_001497 B9J08_002222 B9J08_002294 B9J08_002923 B9J08_003101 B9J08_003547 B9J08_003574 B9J08_004070 B9J08_005327 HSP60

Further genes annotated to more specific terms (1):
B9J08_002121

GO term: post-mRNA release spliceosomal complex
A spliceosomal complex that is formed following the release of the spliced product from the post-spliceosomal complex and contains the excised intron and three snRNPs, either U2 or U12, U5, and either U6 or U6atac.
Identifier: GO:0071014
Parent terms: is a spliceosomal complex
Child terms with annotated genes: U2-type post-mRNA release spliceosomal complex (1)
